# inhibitory synapse assembly

Organism: Homo sapiens
Source: Gene Ontology annotations
Aspect: biological process
Evidence codes: IBA biological aspect of ancestor; IDA direct assay; IEA electronic annotation; ISS sequence or structural similarity; TAS traceable author statement

The aggregation, arrangement and bonding together of a set of components to form an inhibitory synapse.

Genes annotated directly (12):
- CLSTN2 (calsyntenin 2): involved in, IEA
- CLSTN3 (calsyntenin 3): involved in, ISS
- GABRA1 (gamma-aminobutyric acid type A receptor subunit alpha1): involved in, IDA PMID:23909897; IDA PMID:25489750; IBA; IEA
- GABRA2 (gamma-aminobutyric acid type A receptor subunit alpha2): involved in, ISS; IBA; IEA
- GABRB2 (gamma-aminobutyric acid type A receptor subunit beta2): involved in, IDA PMID:23909897; IDA PMID:25489750; IEA
- GABRB3 (gamma-aminobutyric acid type A receptor subunit beta3): involved in, IDA PMID:25489750; IEA
- GABRG2 (gamma-aminobutyric acid type A receptor subunit gamma2): involved in, IDA PMID:23909897; IDA PMID:25489750; IBA; IEA
- LGI2 (leucine rich repeat LGI family member 2): involved in, ISS; IBA; IEA
- NLGN2 (neuroligin 2): involved in, IEA
- SRGAP2 (SLIT-ROBO Rho GTPase activating protein 2): involved in, IDA PMID:27373832
- SRGAP2C (SLIT-ROBO Rho GTPase activating protein 2C): involved in, IDA PMID:27373832; IDA PMID:34707291
- WNT5A (Wnt family member 5A): involved in, TAS PMID:24449494

Genes annotated directly: involved in, ISS; IEA (6):
PLXNB1 NPAS4 FGF13 DAG1 HAPLN4 CBLN4

Genes annotated directly: involved in, IBA (7):
- GABRA3 (gamma-aminobutyric acid type A receptor subunit alpha3)
- GABRA4 (gamma-aminobutyric acid type A receptor subunit alpha4)
- GABRA5 (gamma-aminobutyric acid type A receptor subunit alpha5)
- GABRA6 (gamma-aminobutyric acid type A receptor subunit alpha6)
- GABRE (gamma-aminobutyric acid type A receptor subunit epsilon)
- GABRG1 (gamma-aminobutyric acid type A receptor subunit gamma1)
- GABRG3 (gamma-aminobutyric acid type A receptor subunit gamma3)

Identifier: GO:1904862
Synonyms: inhibitory synapse formation
Parent terms: is a synapse assembly
